GO term: siRNA processing
Species: Candida albicans SC5314
Database: Gene Ontology annotations
Description: A process leading to the generation of a functional small interfering RNA (siRNA). Includes the cleavage of double-stranded RNA to form small interfering RNA molecules (siRNAs) of 21-23 nucleotides. May also include amplification of the siRNA by RNA-directed RNA polymerase.
Identifier: GO:0030422
Synonyms: chromatin silencing by small RNA, production of guide RNAs; chromatin silencing by small RNA, production of siRNA; production of guide RNAs involved in chromatin silencing by small RNA; production of guide RNAs involved in RNA interference; production of siRNA involved in chromatin silencing by small RNA; production of siRNA involved in post-transcriptional gene silencing by RNA
Parent terms: is a regulatory ncRNA processing
Aspect: biological process
Evidence codes: IDA direct assay

Genes annotated directly (1):
- DCR1 (ribonuclease III): acts upstream of or within, IDA PMID:22173636
